Gene set: PMC5848610-supp Gr.228809.117 Supplemental Table S4.xlsx-Table S4E-Supplemental Table S4E List Of Differentially Expressed Genes Upon siZFX With Promoters Bound By ZFX In MCF-7 ZFX
Species: Homo sapiens
Database: Enrichr library Rummagene transcription factors
Study: PMC5848610
Set type: gene sets mined from supplementary tables of open-access papers
Resource: https://rummagene.com/

Genes (224):
ABCB10, ACADSB, ACAT1, ADAP2, ADGRA3, AGPAT3, AKAP7, AMER1, AMIGO1, AMZ2, ANKRD13B, ANKRD16, ANKRD52, APCDD1, ARB2A, ARNT2, ASNS, ATP6V0E2, B4GALT6, BEND7, BIVM, BNC1, C2CD4A, CABLES2, CAMK1,
CAPRIN2, CCNQ, CCSAP, CDC27, CEBPB, CEP112, CEP19, CEP68, CFAP97, CHAC1, CIBAR1, CNOT6L, COCH, CPEB3, CPLANE1, CPQ, CRTC3, CRYZL1, CYFIP2, CYP46A1, DDIT3, DENND1B, DIS3L, DLAT, DMTN,
DNAJB9, DNAJC25, DNAJC25-GNG10, DOCK7, DTD2, EAF2, ECHDC3, EFCAB7, EID2B, EIF2AK2, EIF2AK4, EIF5A2, ELAC1, ELMOD3, EXOC5, EYA2, FAM169A, FAM174A, FAM20C, FAM228B, FAXC, FBXO6, FERMT1, FKBP14, FN3K,
FUCA1, GADD45A, GLDN, GPLD1, GPR135, H2BC13, H6PD, HADH, HBEGF, HERC3, HERPUD1, HOXA4, HSPA5, HTRA1, HYOU1, ICA1L, IER3, IFT54, IFT57, IFT74, IL17D, INVS, KLHDC9, KLHL23, KLRG2,
LDLRAD4, LGR4, LIMS1, LONRF1, LRP3, LRRC27, LRRC41, LRRC75B, LRRK1, LRRN2, LRWD1, LYRM9, MAN2A2, MAP6, MAP9, MBTPS2, ME2, MECOM, MGAT5B, MIMS2, MLH3, MOB1A, MRPL45, MTERF2, MTERF3,
MUC5AC, MVB12B, N4BP2L1, NDFIP1, NEXMIF, NFATC4, NMNAT3, NSMAF, OGFRL1, OSCP1, PARD3B, PARP3, PAX5, PCMTD1, PDCD7, PECR, PEDS1, PEDS1-UBE2V1, PELI3, PIGZ, POMGNT2, PPP1R9A, PPP2R5B, PRKACB, PTGFRN,
PXDN, PXK, RAB11FIP2, RAB24, RAB36, RAB40A, RAB40AL, RAB40B, RALGPS1, RBM41, RBM43, RBPMS2, RCBTB2, RFXAP, RILPL1, RIN3, RIPPLY3, RNF180, RPGRIP1L, SAMD11, SERPINB8, SF3B1, SIX1, SKP2, SLC35E4,
SLC49A4, SLC7A5, SMAD6, SOX18, SPEF2, SREK1IP1, SSH1, ST3GAL1, TCTN1, TCTN2, TESK1, TEX14, TFDP2, TIMM17B, TK2, TMEM121, TMEM8B, TRANK1, TRAPPC13, TRDMT1, TRIB3, TRIM68, TSHZ1, TSHZ3, TTC12,
TTC8, TWSG1, TXNRD3, ULK2, UNC119, VPS54, WDR83, XPA, ZDHHC20, ZFX, ZFYVE9, ZMYND11, ZNF189, ZNF25, ZNF275, ZNF319, ZNF32, ZNF354B, ZNF354C, ZNF449, ZNF511, ZXDA, ZXDB, ZYG11B
